Organism: Homo sapiens
Source: ChEA3, GTEx co-expression library
Content: the 300 genes whose expression follows the factor's most closely across GTEx samples

Co-expressed genes (300):
ZSCAN30, ZNF420, ZNF132, ZNF461, ZNF175, ZNF568, MBD5, ZBED8, ZFP30, ZNF594, ZNF569, ZFP37, ZNF585B, ZNF527, ZNF510, ZNF549, ZNF285, GPALPP1, ZNF614, ZNF471, ZNF582, KBTBD3, ZNF780B, ZNF112, ANKRD26,
LRCH3, ZSCAN26, TIGD7, ZNF790, ZNF566, ZNF879, ZNF382, TNRC6C, ZNF528, ZKSCAN8P1, CCDC66, GNPDA2, ZFP82, GIN1, ZNF302, VN1R1, ZNF248, RPAP2, ZNF470, ZNF283, ZNF583, ZNF177, CEP295, GPATCH8, CAPS2,
ZNF793, ZBTB41, VAMP8, ZIK1, TOGARAM1, ZNF607, ZNF197, KIAA1614, ZNF781, ZNF404, ZNF337, FAM218A, APH1A, NBEA, ZFP2, SPIN3, ZNF181, ZNF615, TUBGCP4, RBFADN, CEP97, ZFP28, MICAL3, ZNF227, CASP8AP2,
MTNAP1, ZNF772, RUNX1T1, RAB9B, CPLANE1, C3orf18, CROCCP3, KPNA5, HERC2, ZBED8L, PGBD1, ZNF542P, TNKS, ZNF253, ZNF418, ZNF354C, KLHL3, F11R, KLHDC1, APRT, CAPRIN2, ZNF235, RNF146, POGZ, VPS45,
ZNF17, MINDY2, ZNF540, ZNF596, ZNF638, ICA1L, RBFOX2, TTBK2, CLASP1, ZNF605, PHC1, ORC4, SP4, TUBE1, POLR3F, ARL14EP, ZBTB26, KATNAL1, TRPC1, SCAMP2, SEC31B, ZNF835, ZNF25, NEK9, ZNF547,
ZNF286A, DNAJC27-AS1, ZNF532, USP45, ASIC3, TEN1, KCTD7, BICD1, IFT38, ZNF415, ZNF30, ZNF555, EZH1, ZNF441, L3MBTL1, LINC02693, SNAPC3, ACVR2B, PSIP1, FAM228B, ZNF529, ZNF286B, PCBP4, ZNF519, ICE1,
THAP6, NRXN3, TRIM23, C2CD5, RPRD2, ZNF221, ATXN2, ZNF776, MSANTD4, ZDHHC17, SLC50A1, CHIC1, BCAP31, ZNF233, LINC01772, NCAM1-AS1, RTL5, ZNF709, DTX3, GFOD3P, ZNF493, TERF1, ALS2, ZNF347, CEP290,
SH2D3A, ZKSCAN5, ZNF157, ZNF484, RFXAP, AGO3, ADAM20P1, EID2B, PKD1, BCDIN3D-AS1, CARF, DENND5B, TAS2R14, ORC3, CCDC127, SLC25A27, MTMR9, PGLS, IFT46, NF1, WAC, HERC1, ZNF567, C8orf44, BLTP1,
LYSMD1, MPDU1, LYPLA2, TRIM52, EPM2AIP1, ERCC3, ZNF225, ZNF599, OTUD6B-AS1, DROSHA, PLD6, ZNF671, GUSBP1, ZNF660, ZNF610, TSC1, TTC21B, ZNF582-DT, MAP3K12, GPRASP1, LINC00304, ZNF491, PCDHGA1, AJM1, ZNF23,
PNISR, SLC35A2, L1CAM, OSGEPL1, THAP5, BMI1, DIP2C, ZNF567-DT, UPF3B, CEP170, LRRC74BNL, COX20, PRELID3A, LUC7L3, SMIM8, ASH1L, CYP2U1, HEATR6, SGCB, PAFAH1B1, CNOT4, CBX7, LAS1L, ZFP14, TECTA,
BBS7, CECR2, ITPA, KIDINS220, CLASP2, GDNF-AS1, RSF1, PCDHGC4, ALDH16A1, FAN1, POLK, ZNF419, H2AZ2, DNM1L, LINC00662, RNPEP, PLCB4, MORN1, TARS3, MLH3, HECTD4, GATAD2A, FAM50B, SLC26A10P, PAXBP1-AS1,
ZNF501, TMEM179B, ZKSCAN7, ANK3, ZNF785, TMEM161B-DT, MTCL2, BPTF, ZNF606, ZNF397, POLR1HASP, STARD4-AS1, PPP1R3E, TAS2R4, MAB21L1, LSR, FBXO11, CCDC175, RUFY2, SYNE1, TLE2, APPBP2, RPRD1A, ATF2, MAGI2-AS3

Transcription factor: ZNF585A (zinc finger protein 585A)
